# D-gluconic acid

Organism: Homo sapiens
Source: DSigDB
Evidence: text mining of abstracts

Genes named with it (11):
- ATP8A2 (ATPase phospholipid transporting 8A2): PMID 24896608, 22349526, 21781350, 24901455, 20675434, 24960084
- CFB (complement factor B): PMID 24611271, 20205453, 23925694, 20191270, 21841561, 23842530
- DECR1 (2,4-dienoyl-CoA reductase 1): PMID 22115737, 22314517, 21139224, 23376719, 21781350, 21388872
- GCK (glucokinase): PMID 24785462, 24785462, 24035043, 21169447, 23737455, 20676631
- GLUD1 (glutamate dehydrogenase 1): PMID 24572278, 23392768, 21050746, 23596526, 20571795, 21856827
- MPO (myeloperoxidase): PMID 21592763, 24244814, 20509693, 20102417, 22526504
- NDUFA5 (NADH:ubiquinone oxidoreductase subunit A5): PMID 24530540, 21781350, 24960084, 24948031, 20676631, 24365073
- OPTN (optineurin): PMID 20223802, 24530540, 20190087, 20102417, 22790543, 20453146
- PGD (phosphogluconate dehydrogenase): PMID 21726760, 23024346, 24960084, 20676631, 24402505
- SERPINA6 (serpin family A member 6): PMID 20438775, 24643093, 20129776, 23906043, 24281051, 24281051
- TNF (tumor necrosis factor): PMID 20427734, 20102417, 20404924, 20121592, 20504881
